RP11-582J16.5
Homo sapiens, miEAA, NPInter mature

microRNAs (4):
- hsa-miR-1298-5p
- hsa-miR-212-5p
- hsa-miR-302b-3p
- hsa-miR-423-5p
